Organism: Mus musculus
Source: CellMarker 2.0
Tissue: Skin
Condition: Cutaneous neurofibroma

Marker genes (2):
- S100β: experiment (PMID 30348677)
- Gap43 (growth associated protein 43): experiment (PMID 30348677)

Cell type: Schwann cell, Skin, Cutaneous neurofibroma
Cell Ontology: CL:0002573
Papers: Spatiotemporal Loss of NF1 in Schwann Cell Lineage Leads to Different Types of Cutaneous Neurofibroma Susceptible to Modification by the Hippo Pathway. Cancer discovery 2019 (PMID 30348677)
